Organism: Homo sapiens
Source: miEAA, GO Annotations indirect mature

microRNAs (12):
- hsa-miR-1276
- hsa-miR-1323
- hsa-miR-190a-3p
- hsa-miR-30a-5p
- hsa-miR-3120-3p
- hsa-miR-34a-5p
- hsa-miR-3652
- hsa-miR-4430
- hsa-miR-451b
- hsa-miR-548o-3p
- hsa-miR-6083
- hsa-miR-7151-3p

microRNA set: intralumenal vesicle formation (GO:0070676)
